cytidine kinase activity
Arabidopsis thaliana, Gene Ontology annotations

Catalysis of the reaction: ATP + cytidine = ADP + CMP.

Identifier: GO:0043771
Parent terms: is a nucleoside kinase activity
Aspect: molecular function
Evidence codes: EXP inferred from experiment; IEA electronic annotation

Genes annotated directly (5):
- UK/UPRT1 (uridine kinase/uracil phosphoribosyltransferase 1): enables, EXP PMID:31101721; IEA
- UKL2 (uridine kinase-like 2): enables, EXP PMID:31101721; IEA
- UKL3 (uridine kinase-like 3): enables, IEA
- UKL4 (uridine kinase-like 4): enables, IEA
- UKL5 (uridine kinase-like 5): enables, IEA
